larval midgut cell programmed cell death (GO:0035096)
Drosophila melanogaster, FlyEnrichr library GO Biological Process GeneRIF

Set type: genes linked to the term through PubMed papers that mention both

Genes (11):
- Nopp140 (Nopp140)
- Eip93F (Ecdysone-induced protein 93F)
- Eip74EF (Ecdysone-induced protein 74EF)
- hid (head involution defective)
- bsk (basket)
- Dronc (Death regulator Nedd2-like caspase)
- br (broad)
- Dark (Death-associated APAF1-related killer)
- Diap2 (Death-associated inhibitor of apoptosis 2)
- Ns2 (Nucleostemin 2)
- rpr (reaper)
